# French Canadian Leigh disease

Organism: Mus musculus
Source: Alliance of Genome Resources disease annotations
Evidence codes: IEA electronic annotation

A cytochrome-c oxidase deficiency disease characterized by metabolic and/or neurological crises, chronic hyperlactataemia, hypotonia, ataxia, mild facial dysmorphism, delayed development and development of lesions in the brainstem and basal ganglia that has material basis in homozygous or compound heterozygous mutations in LRPPRC on 2p21.

Associated genes (1):
- Lrpprc (leucine-rich PPR-motif containing): implicated via orthology, IEA based on LRPPRC (Hsa), Lrpprc2 (Dme), lrpprc (Dre)

Identifier: DOID:0111180
Synonyms: CONGENITAL LACTIC ACIDOSIS, SAGUENAY-LAC-SAINT-JEAN TYPE; Cox deficiency, French Canadian type; COX deficiency, Saguenay Lac Saint Jean type; cytochrome c oxidase deficiency, French Canadian type; Leigh syndrome, French Canadian type; Leigh syndrome, Saguenay Lac Saint Jean type
Parent terms: is a Leigh disease
